oxidized GTP and dGTP detoxification
Homo sapiens, HumanCyc, ConsensusPathDB

Genes (1):
- NUDT1 (nudix hydrolase 1)
